odorant binding
Sus scrofa, Gene Ontology annotations

Binding to an odorant, any substance capable of stimulating the sense of smell.

Identifier: GO:0005549
Parent terms: is a binding
Child terms with annotated genes: pheromone binding (28)
Aspect: molecular function
Evidence codes: IBA biological aspect of ancestor; IEA electronic annotation

Genes annotated directly (3):
- A0A8W4FHF6: enables, IEA
- OR2C1 (olfactory receptor family 2 subfamily C member 1): enables, IEA
- OR4E2 (olfactory receptor family 4 subfamily E member 2): enables, IBA; IEA

Genes annotated directly: enables, IBA (38):
- OR4E1 (olfactory receptor family 4 subfamily E member 1)
- OR10R2
- LOC100515554 (olfactory receptor 12D1-like)
- SAL1 (salivary lipocalin)
- K7GLE5
- LOC100627167 (olfactory receptor 13A1-like)
- A0A287BDS5
- OR12D3
- LOC100627086 (olfactory receptor 10K1)
- LOC100624085 (olfactory receptor 10K1)
- OR10J4
- LOC100154852 (olfactory receptor 10C1)
- LOC110257072 (uncharacterized LOC110257072)
- LOC100518616 (olfactory receptor 12D1-like)
- F1SG30
- LOC100511653 (olfactory receptor 2A2-like)
- LOC100155752 (olfactory receptor 13A1-like)
- LOC100626697 (olfactory receptor 10T2)
- LOC100511466 (olfactory receptor 2A7-like)
- OR6K6 (olfactory receptor family 6 subfamily K member 6)
- OR13G1 (olfactory receptor family 13 subfamily G member 1)
- LOC110258054
- LOC110258123 (olfactory receptor 12D2-like)
- LOC110260313 (olfactory receptor 10C1-like)
- LOC110258933 (olfactory receptor 12D3-like)
- OR6N2
- LOC100524875 (olfactory receptor 12D1-like)
- K7GRW4
- OR1K1 (olfactory receptor family 1 subfamily K member 1)
- A0A287BRX3
- LOC110255232 (olfactory receptor 12D1-like)
- A0A5G2QIP1
- F1SG31
- P81245
- A0A286ZZ35
- LOC100519710 (olfactory receptor 10K1)
- A0A287ASC4
- OR6K3

Further genes annotated to more specific terms (28):
A0A8W4FCS3, A0A8W4FK54, A0A8D0QSD6, A0A8W4FFS3, A0A5G2R3U8, A0A5G2R4T5, A0A5G2QWB9, A0A8D1III2, LOC100622750, LOC100738896, LOC110261364, LOC102167894, A0A0G3VP86, A0A4X1TCW8, LOC100624632, A0A8W4FHR2, A0A5G2R4Y4, LOC100520313, A0A8W4FQA0, A0A5G2RA86, A0A5G2QUY4, A0A5G2R1D2, A0A286ZK60, LOC100738814, A0A5G2QSX8,
A0A8D0MHF4, A0A8W4FCA4, LOC110261298
